Organism: Danio rerio
Source: Gene Ontology annotations
Aspect: molecular function
Evidence codes: IBA biological aspect of ancestor; IEA electronic annotation; ISS sequence or structural similarity

Genes annotated directly (3):
- melk (maternal embryonic leucine zipper kinase): enables, ISS; IBA
- si:ch73-206d17.1 (si:ch73-206d17.1): enables, IBA
- styk1a (STY kinase 1a): enables, IBA

Genes annotated directly: enables, IEA (19):
mtor, eif2ak3, itk, syk, fer, abl2, fes, wee1, txk, tnk2a, wee2, btk, baz1b, ptk2ab, tyk2, tec, abl1, yrk, tnk2b

Genes annotated directly: enables, IEA; IBA (16):
- blk
- frk
- fyna
- fynb
- hck
- jak1 (Janus kinase 1)
- jak3
- matk
- pkdccb (protein kinase domain containing, cytoplasmic b)
- ptk2ba
- ptk6a
- si:ch73-340m8.2 (si:ch73-340m8.2)
- src
- srms
- styk1b (STY kinase 1b)
- yes1

GO term: non-membrane spanning protein tyrosine kinase activity
Catalysis of the reaction: ATP + protein L-tyrosine = ADP + protein L-tyrosine phosphate by a non-membrane spanning protein.
Identifier: GO:0004715
Parent terms: is a protein tyrosine kinase activity
